Organism: Homo sapiens
Source: Harmonizome dataset PFOCR Pathway Figure Associations 2024
Set type: pathway
Association: protein-pathway associations extracted from figures in published literature
Measurement: association by literature curation

Genes (7):
- IRS4 (insulin receptor substrate 4)
- TSC2 (TSC complex subunit 2)
- TSC1 (TSC complex subunit 1)
- RHEB (Ras homolog, mTORC1 binding)
- IRS1 (insulin receptor substrate 1)
- PTEN (phosphatase and tensin homolog)
- IRS2 (insulin receptor substrate 2)

Set: PMC2635018__F1
Amino acid transporters and nutrient sensing mechanisms (Pathway Figure Optical Character Recognition, )
Study: PMC2635018
Link: https://pfocr.wikipathways.org/figures/PMC2635018__F1.html
